GOBP_MAINTENANCE_OF_BLOOD_BRAIN_BARRIER
Homo sapiens, MSigDB 2026.2.Hs, GO biological process

maintenance of blood-brain barrier

Exact source: GO:0035633

Members (33):
ABCC8, ACTB, ACTG1, ANGPT1, CDH5, CLDN1, CLDN12, CLDN3, CLDN5, DMD, ESAM, F11R, GJA1, GJB6, IL6, ITGB1, JAM2, JAM3, LAMA2, LAMC1, LSR, MFSD2A, OCLN, PECAM1, SH3GL2,
SLC12A2, SLC1A1, TJP1, TJP2, TJP3, VCL, VEGFA, WNK3
